# RREB1 (ras responsive element binding protein 1)

Organism: Homo sapiens
Source: TFLink, small-scale evidence

Targets (3):
- KLK3 (kallikrein related peptidase 3): chromatin immunoprecipitation assay, inferred by curator [HTRI, TRRUST]; PMID 29087512, 22900683, 17550981
- KLKB1 (kallikrein B1): inferred by curator [TRRUST]; PMID 29087512, 17550981
- SLC39A3 (solute carrier family 39 member 3): inferred by curator [TRRUST]; PMID 21613827, 29087512
